Response to Type I Interferon (GO:0034340)
Homo sapiens, Enrichr library GO Biological Process 2026

Set type: genes annotated to a Gene Ontology biological process
Resource: http://www.geneontology.org/

Genes (45):
ADRM1, CH25H, IFIT1, ISG15, MX1, PSMA1, PSMA2, PSMA3, PSMA4, PSMA5, PSMA6, PSMA7, PSMB1, PSMB2, PSMB3, PSMB4, PSMB5, PSMB6, PSMB7, PSMC1, PSMC2, PSMC3, PSMC4, PSMC5, PSMC6,
PSMD1, PSMD11, PSMD12, PSMD13, PSMD14, PSMD2, PSMD3, PSMD4, PSMD6, PSMD7, PSMD8, PSME1, PSME2, SEM1, SETD2, SHFL, SHMT2, SMPD1, SP100, TRIM56
